GO Biological Process Annotations 2025
Organism: Homo sapiens
Source: Harmonizome
curated annotations of genes with biological processes

positive regulation of glycogen catabolic process: PHKA1, PHKG2
  Any process that activates or increases the frequency, rate or extent of the chemical reactions and pathways resulting in the breakdown of glycogen. (Gene Ontology, GO_0045819)
embryonic ectodermal digestive tract development: FOXF1
  The process, occurring during the embryonic phase, whose specific outcome is the progression of the ectodermal gut over time, from its formation to the mature structure. (Gene Ontology, GO_0048611)
synaptic signaling via neuropeptide: GRID1, GRID2, GRM1
cellular response to actinomycin D: MDM2, RPL23, TP53
L-phenylalanine catabolic process: ATAT1, FAH, GSTZ1, HGD, IL4I1, QDPR
  The chemical reactions and pathways resulting in the breakdown of phenylalanine, 2-amino-3-phenylpropanoic acid. (Gene Ontology, GO_0006559)
biotin metabolic process: HLCS, MCCC1, SP8
  The chemical reactions and pathways involving biotin, cis-tetrahydro-2-oxothieno(3,4-d)imidazoline-4-valeric acid; the (+) enantiomer is very widely distributed in cells and serves as a carrier in a number of enzymatic beta-carboxylation reactions. (Gene Ontology, GO_0006768)
Ral protein signal transduction: NKIRAS1, NKIRAS2, RALGAPB
  A series of molecular signals within the cell that are mediated by a member of the Ral family of proteins switching to a GTP-bound active state. (Gene Ontology, GO_0032484)
positive regulation of appetite: FBN1, GHRL, GHSR, NPY
  Any process that increases appetite. (Gene Ontology, GO_0032100)
negative regulation of arginine catabolic process: ATP2B4
  Any process that stops, prevents or reduces the frequency, rate or extent of arginine catabolic process. (Gene Ontology, GO_1900082)
regulation of telomere maintenance via recombination: TERF2
positive regulation of cell fate determination: TNXB
basophil differentiation: GATA1, TAL1
  The process in which a relatively unspecialized myeloid precursor cell acquires specialized features of a basophil cell. (Gene Ontology, GO_0030221)
regulation of vesicle docking: RALB
regulation of timing of anagen: SPINK5
heparin proteoglycan metabolic process: ANGPT1, CSGALNACT1, GLCE, IDUA, SLC10A7
cysteine transport: MFSD12, SLC1A1
  The directed movement of cysteine into, out of or within a cell, or between cells, by means of some agent such as a transporter or pore. (Gene Ontology, GO_0042883)
phytanic acid metabolic process: ABCD3, KRTAP11-1
positive regulation of peroxidase activity: SIRT3, SNCA
  Any process that activates or increases the frequency, rate or extent of peroxidase activity. (Gene Ontology, GO_2000470)
purine deoxyribonucleotide catabolic process: NT5C1A, NUDT15, NUDT16, NUDT18, PPY, SAMHD1
  The chemical reactions and pathways resulting in the breakdown of purine deoxyribonucleotide, a compound consisting of deoxyribonucleoside (a purine base linked to a deoxyribose sugar) esterified with a phosphate group at either the 3' or 5'-hydroxyl group of the sugar. (Gene Ontology, GO_0009155)
small-subunit processome assembly: ABT1, PRKDC, XRCC5
negative regulation of heterochromatin formation: DNMT3L, DYRK1A, KMT2A, PHF2, PHF8
N-terminal peptidyl-glutamic acid acetylation: NAA20, NAA80
  The acetylation of the N-terminal glutamic acid of proteins to form the derivate acetyl-glutamic acid. (Gene Ontology, GO_0018002)
fructose 2,6-bisphosphate metabolic process: PFKFB1, PFKFB2, PFKFB3, PFKFB4
  The chemical reactions and pathways involving fructose 2,6-bisphosphate. The D enantiomer is an important regulator of the glycolytic and gluconeogenic pathways. It inhibits fructose 1,6-bisphosphatase and activates phosphofructokinase. (Gene Ontology, GO_0006003)
positive regulation of osteoblast proliferation: BMP2, HPSE, LTF, PPP3CA, SOX8, TMEM119
  Any process that activates or increases the rate or extent of osteoblast proliferation. (Gene Ontology, GO_0033690)
regulation of podocyte apoptotic process: PLA2G1B, PLA2R1
regulation of removal of superoxide radicals: BMP7, DHFR, FBLN5, GCH1
  Any process that modulates the frequency, rate or extent of removal of superoxide radicals. (Gene Ontology, GO_2000121)
diadenosine hexaphosphate metabolic process: NUDT10, NUDT11, NUDT3, NUDT4, NUDT4B
synaptic vesicle budding from endosome: AP3D1
positive regulation of connective tissue replacement: ROCK1, ROCK2
complement-mediated synapse pruning: C1QA, C3, ITGAM, TREM2
